Compound: duloxetine
Species: Homo sapiens
Database: DrugCentral

Targets (15):
- SLC6A3 (solute carrier family 6 member 3): pKi 6.62; transporter
- HTR7 (5-hydroxytryptamine receptor 7): pKi 5.646; gpcr
- HTR6 (5-hydroxytryptamine receptor 6): antagonist; pKi 6.4; gpcr
- SLC6A2 (solute carrier family 6 member 2): inhibitor; mechanism of action; pKi 8.22; transporter
- SLC6A4 (solute carrier family 6 member 4): inhibitor; mechanism of action; pKi 9.62; transporter
- HTR1D (5-hydroxytryptamine receptor 1D): pKi 5.523; gpcr
- HTR2C (5-hydroxytryptamine receptor 2C): antagonist; pKi 6; gpcr
- HTR2B (5-hydroxytryptamine receptor 2B): pKi 5.678; gpcr
- HTR2A (5-hydroxytryptamine receptor 2A): antagonist; pKi 6.3; gpcr
- HTR1F (5-hydroxytryptamine receptor 1F): pKi 5.352; gpcr
- HTR1A (5-hydroxytryptamine receptor 1A): pKi 5.301; gpcr
- HTR1E (5-hydroxytryptamine receptor 1E): pKi 5.428; gpcr
- HRH1 (histamine receptor H1): pKi 5.638; gpcr
- HTR1B (5-hydroxytryptamine receptor 1B): pKi 5.402; gpcr
- SHMT2 (serine hydroxymethyltransferase 2): pIC50 5.16; enzyme
